# Hypophosphatemic Rickets, Autosomal Recessive, 2

Organism: Rattus norvegicus
Source: Rat Genome Database disease ontology annotations
Evidence codes: ISO sequence orthology

Genes annotated directly (1):
- Enpp1 (ectonucleotide pyrophosphatase/phosphodiesterase 1): ISO from CTD; ISO from ClinVar PMID:10480624; ISO PMID:20137772; 1 more | susceptibility, ISO from OMIM

Identifier: DOID:9001198
Synonyms: ARHR2
Parent terms: is a autosomal recessive hypophosphatemic rickets
